Disease: proteinuria
Species: Mus musculus
Database: Alliance of Genome Resources disease annotations
Description: A kidney disease that is characterized by the presence of excess proteins in the urine.
Identifier: DOID:576
Synonyms: proteinurias
Parent terms: is a kidney disease; is a Urination Disorders; is a Urological Manifestations
Child terms with annotated genes: Donnai-Barrow syndrome (1); nephrosis (155); hemoglobinuria (8)
Evidence codes: IEA electronic annotation

Associated genes (99):
- Vegfa (vascular endothelial growth factor A): implicated via orthology, IEA based on vegfaa (Dre)
- Drd1 (dopamine receptor D1): implicated via orthology, IEA based on DRD1 (Hsa)
- Adm (adrenomedullin): marker via orthology, IEA based on ADM (Hsa)
- Nr4a1 (nuclear receptor subfamily 4, group A, member 1): implicated via orthology, IEA based on Nr4a1 (Rno)
- Serpina1e (serine (or cysteine) peptidase inhibitor, clade A, member 1E): marker via orthology, IEA based on Serpina1 (Rno)
- Ppargc1a (peroxisome proliferative activated receptor, gamma, coactivator 1 alpha): implicated via orthology, IEA based on PPARGC1A (Hsa)
- Lipc (lipase C, hepatic type): marker via orthology, IEA based on LIPC (Hsa)
- Serpina1a (serine (or cysteine) peptidase inhibitor, clade A, member 1A): marker via orthology, IEA based on Serpina1 (Rno)
- Retn (resistin): marker via orthology, IEA based on RETN (Hsa)
- Rab38 (RAB38, member RAS oncogene family): implicated via orthology, IEA based on Rab38 (Rno)
- Trpc6 (transient receptor potential cation channel, subfamily C, member 6): marker via orthology, IEA based on Trpc6 (Rno)
- Cst3 (cystatin C): marker via orthology, IEA based on CST3 (Hsa)
- Anks6 (ankyrin repeat and sterile alpha motif domain containing 6): implicated via orthology, IEA based on Anks6 (Rno)
- Spp1 (secreted phosphoprotein 1): marker via orthology, IEA based on Spp1 (Rno)
- Igf1 (insulin-like growth factor 1): implicated via orthology, IEA based on IGF1 (Hsa)
- Slc9a1 (solute carrier family 9 (sodium/hydrogen exchanger), member 1): implicated via orthology, IEA based on Slc9a1 (Rno)
- Tgfb1 (transforming growth factor, beta 1): implicated via orthology, IEA based on Tgfb1 (Rno)
- Trpc3 (transient receptor potential cation channel, subfamily C, member 3): marker via orthology, IEA based on Trpc3 (Rno)
- Pdpn (podoplanin): marker via orthology, IEA based on Pdpn (Rno)
- Cfh (complement component factor h): marker via orthology, IEA based on Cfh (Rno)
- Hps1 (HPS1, biogenesis of lysosomal organelles complex 3 subunit 1): implicated via orthology, IEA based on hps1 (Dre)
- Rag1 (recombination activating 1): implicated via orthology, IEA based on Rag1 (Rno)
- Tlr9 (toll-like receptor 9): implicated via orthology, IEA based on TLR9 (Hsa)
- Pla2g7 (phospholipase A2, group VII (platelet-activating factor acetylhydrolase, plasma)): implicated via orthology, IEA based on PLA2G7 (Hsa)
- Shc1 (src homology 2 domain-containing transforming protein C1): implicated via orthology, IEA based on Shc1 (Rno)
- Tmem67 (transmembrane protein 67): implicated via orthology, IEA based on Tmem67 (Rno)
- Ncf2 (neutrophil cytosolic factor 2): implicated via orthology, IEA based on Ncf2 (Rno)
- Sorcs1 (sortilin-related VPS10 domain containing receptor 1): implicated via orthology, IEA based on Sorcs1 (Rno)
- Cxcl10 (C-X-C motif chemokine ligand 10): implicated via orthology, IEA based on Cxcl10 (Rno)
- Csf1 (colony stimulating factor 1 (macrophage)): implicated via orthology, IEA based on Csf1 (Rno)
- Ctsb (cathepsin B): implicated via orthology, IEA based on Ctsb (Rno)
- Serpina1b (serine (or cysteine) preptidase inhibitor, clade A, member 1B): marker via orthology, IEA based on Serpina1 (Rno)
- Add3 (adducin 3): implicated via orthology, IEA based on Add3 (Rno)
- Mthfr (methylenetetrahydrofolate reductase): implicated via orthology, IEA based on MTHFR (Hsa)
- Epo (erythropoietin): marker via orthology, IEA based on EPO (Hsa)
- Lepr (leptin receptor): implicated via orthology, IEA based on Lepr (Rno)
- B2m (beta-2 microglobulin): marker via orthology, IEA based on B2M (Hsa)
- Mmp2 (matrix metallopeptidase 2): implicated via orthology, IEA based on Mmp2 (Rno)
- Snrpd1 (small nuclear ribonucleoprotein D1): implicated via orthology, IEA based on SNRPD1 (Hsa), Snrpd1 (Rno)
- Lrp2 (low density lipoprotein receptor-related protein 2): implicated via orthology, IEA based on Lrp2 (Rno)
- Zeb2 (zinc finger E-box binding homeobox 2): marker via orthology, IEA based on Zeb2 (Rno)
- Timd6 (T cell immunoglobulin and mucin domain containing 6): marker via orthology, IEA based on HAVCR1 (Hsa)
- Optn (optineurin): marker via orthology, IEA based on Optn (Rno)
- F7 (coagulation factor VII): marker via orthology, IEA based on F7 (Hsa)
- Hif1a (hypoxia inducible factor 1, alpha subunit): marker via orthology, IEA based on Hif1a (Rno)
- Cyp11b2 (cytochrome P450, family 11, subfamily b, polypeptide 2): implicated via orthology, IEA based on Cyp11b2 (Rno)
- Serpina1c (serine (or cysteine) peptidase inhibitor, clade A, member 1C): marker via orthology, IEA based on Serpina1 (Rno)
- Hr (Hr, lysine demethylase and nuclear receptor corepressor): implicated via orthology, IEA based on Hr (Rno)
- Serpina1d (serine (or cysteine) peptidase inhibitor, clade A, member 1D): marker via orthology, IEA based on Serpina1 (Rno)
- Alb (albumin): marker via orthology, IEA based on ALB (Hsa), Alb (Rno)
- Serpine1 (serine (or cysteine) peptidase inhibitor, clade E, member 1): marker via orthology, IEA based on SERPINE1 (Hsa)
- Casr (calcium-sensing receptor): implicated via orthology, IEA based on Casr (Rno)
- Cd55 (CD55 molecule, decay accelerating factor for complement): implicated via orthology, IEA based on Cd55 (Rno)
- Sh2b3 (SH2B adaptor protein 3): implicated via orthology, IEA based on Sh2b3 (Rno)
- Edn1 (endothelin 1): marker via orthology, IEA based on Edn1 (Rno)
- Alox12 (arachidonate 12-lipoxygenase): implicated via orthology, IEA based on ALOX12 (Hsa)
- Vtn (vitronectin): implicated via orthology, IEA based on Vtn (Rno)
- Nppb (natriuretic peptide type B): implicated via orthology, IEA based on Nppb (Rno)
- Vcam1 (vascular cell adhesion molecule 1): marker via orthology, IEA based on VCAM1 (Hsa)
- Il6 (interleukin 6): marker via orthology, IEA based on IL6 (Hsa)
- Sdc1 (syndecan 1): marker via orthology, IEA based on Sdc1 (Rno)
- Mmp9 (matrix metallopeptidase 9): marker via orthology, IEA based on MMP9 (Hsa)
- Pth (parathyroid hormone): marker via orthology, IEA based on PTH (Hsa)
- Crp (C-reactive protein, pentraxin-related): marker via orthology, IEA based on CRP (Hsa)
- Npnt (nephronectin): implicated via orthology, IEA based on npnta (Dre)
- Ccl4 (C-C motif chemokine ligand 4): marker via orthology, IEA based on CCL4 (Hsa)
- Ifnb1 (interferon beta 1, fibroblast): implicated via orthology, IEA based on Ifnb1 (Rno)
- Icam1 (intercellular adhesion molecule 1): marker via orthology, IEA based on Icam1 (Rno)
- Tmem163 (transmembrane protein 163): implicated via orthology, IEA based on Tmem163 (Rno)
- Havcr1 (hepatitis A virus cellular receptor 1): marker via orthology, IEA based on HAVCR1 (Hsa), Havcr1 (Rno)
- Osgep (O-sialoglycoprotein endopeptidase): implicated via orthology, IEA based on KAE1 (Sce)
- Nphs1 (nephrosis 1, nephrin): implicated via orthology, IEA based on nphs1 (Dre)
- Col4a5 (collagen, type IV, alpha 5): implicated via orthology, IEA based on Col4a5 (Rno)
- Cfhr4 (complement factor H-related 4): marker via orthology, IEA based on Cfh (Rno)
- Myh9 (myosin, heavy polypeptide 9, non-muscle): implicated via orthology, IEA based on MYH9 (Hsa)
- Epb41l5 (erythrocyte membrane protein band 4.1 like 5): implicated via orthology, IEA based on epb41l5 (Dre)
- Ggt1 (gamma-glutamyltransferase 1): marker via orthology, IEA based on GGT1 (Hsa)
- Il1rn (interleukin 1 receptor antagonist): implicated via orthology, IEA based on IL1RN (Hsa)
- Timd2 (T cell immunoglobulin and mucin domain containing 2): marker via orthology, IEA based on HAVCR1 (Hsa)
- Ctsl (cathepsin L): implicated via orthology, IEA based on Ctsl (Rno)
- Cd55b (CD55 molecule, decay accelerating factor for complement B): implicated via orthology, IEA based on Cd55 (Rno)
- Hps5 (HPS5, biogenesis of lysosomal organelles complex 2 subunit 2): implicated via orthology, IEA based on hps5 (Dre)
- Nphs2 (nephrosis 2, podocin): implicated via orthology, IEA based on Nphs2 (Rno), nphs2 (Dre)
- Ciita (class II transactivator): implicated via orthology, IEA based on CIITA (Hsa)
- Clu (clusterin): marker via orthology, IEA based on Clu (Rno)
- Pkhd1 (polycystic kidney and hepatic disease 1): implicated via orthology, IEA based on Pkhd1 (Rno)
- Ace (angiotensin I converting enzyme): marker via orthology, IEA based on ACE (Hsa) | implicated via orthology, IEA based on Ace (Rno); IEA based on ACE (Hsa)
- Pon1 (paraoxonase 1): marker via orthology, IEA based on PON1 (Hsa)
- Timd5 (T cell immunoglobulin and mucin domain containing 5): marker via orthology, IEA based on HAVCR1 (Hsa)
- Ager (advanced glycosylation end product-specific receptor): implicated via orthology, IEA based on Ager (Rno); IEA based on AGER (Hsa) | marker via orthology, IEA based on AGER (Hsa)
- Tmem63c (transmembrane protein 63c): marker via orthology, IEA based on Tmem63c (Rno)
- Mgat5 (mannoside acetylglucosaminyltransferase 5): implicated via orthology, IEA based on Mgat5 (Rno)
- Serpinf1 (serine (or cysteine) peptidase inhibitor, clade F, member 1): implicated via orthology, IEA based on SERPINF1 (Hsa)
- C6 (complement component 6): implicated via orthology, IEA based on C6 (Rno)
- Akr1b1 (aldo-keto reductase family 1 member B): implicated via orthology, IEA based on AKR1B1 (Hsa)
- Agtr1a (angiotensin II receptor, type 1a): implicated via orthology, IEA based on Agtr1a (Rno)
- Nckap5 (NCK-associated protein 5): implicated via orthology, IEA based on Nckap5 (Rno)
- Cubn (cubilin): implicated via orthology, IEA based on CUBN (Hsa)
- Lamb2 (laminin, beta 2): implicated via orthology, IEA based on Lamb2 (Rno)

Further genes annotated to more specific terms (142):
A2m Acat1 Acmsd Actr2 Agt AI182371 Alox5 Angpt1 Angpt2 Anxa5 Apoa1 Apob Apoc2 Apoc2l Apoc3 Apoe Arhgdia Avil Baiap2 Bglap Bglap2 Bglap3 C3 Cat Ccl1
Ccl11 Ccl7 Cd2ap Cd36 Cd59a Cd59b Cdkn1a Cfi Cfl1 Cmip Coq2 Coq6 Coq8a Coq8b Cpb2 Ctns Cttn Cx3cl1 Cx3cr1 Cxcr4 Cyp11a1 Cyp27b1 Daam2 Ddc Ddit3
Dgat1 Dgke Ece1 Ednra Emp2 F2 Fas Fat1 Gapvd1 Gata3 Gon7 Gp1ba Gpam Gpx1 Gpx3 Gpx4 H2-Aa H2-Ab1 Hc Igfals Il13 Il17a Il1b Il4 Il5
Itsn2 Kank2 Kat2a Kat2b Kcnj1 Kirrel1 Kirrel2 Kirrel3 Lage3 Lama5 Lgals1 Magi2 Mpv17 Nes Nfkbia Nos1 Nos1ap Nppa Nr3c1 Nup107 Nup133 Nup160 Nup205 Nup85 Nup93
Pak2 Piga Pigt Plce1 Podxl Ptgs2 Ptpro Ptpru Ren1 Ren2 Scnn1a Scnn1b Scnn1g Serpinc1 Sgpl1 Sh3kbp1 Smad1 Smarcal1 Soat2 Sod2 Srebf2 Star Stat6 Stom Stoml3
Tbc1d8 Tbc1d8b Tbc1d9 Tbc1d9b Tfpi Tnfrsf11b Tns2 Tprkb Trp53rka Trp53rkb Vim Vldlr Wdr4 Wdr73 Wt1 Xdh Yrdc
